# GOBP_NEGATIVE_REGULATION_OF_MYELOID_CELL_APOPTOTIC_PROCESS

Organism: Mus musculus
Source: MSigDB 2026.2.Mm, GO biological process

negative regulation of myeloid cell apoptotic process

Members (20):
Apoh, Bcl2, Ccl5, Ccr5, Clec5a, Cxcr2, Epo, Fcer1g, Fcgr2b, Ghsr, Il18, Il3, Itpkb, Kitl, Maea, Mif, Nod2, Selenos, St6gal1, Stat5a

Exact source: GO:0033033
